KLF10 (KLF transcription factor 10)
Homo sapiens, ChEA3 tissue library, upper GI

Content: genes co-expressed with the factor in samples of this tissue

Co-expressed genes (300):
ERF, STK16, ELF4, MCL1, ZC3HAV1, MAFG, ZC3H4, PTPRU, EIF4A1, TEAD4, RPL7A, KLF13, HSPA5, EIF2AK2, TGFBI, RPL4, MYC, TESK1, DLX3, ZNF768, ERRFI1, TBC1D16, PEDS1-UBE2V1, EEF1A1P24, EIF4G2,
FOXO3B, TPD52L2, MMP14, AP1G1, ASNSP1, DDX3Y, KRT8P11, CHRDL2, MAT2A, ASAP2, MET, FURIN, ITGAV, RP11-665C16.9, SNX25P1, ATP5MF-PTCD1, SLC16A1, UQCRFS1P1, ANKRD52, PITPNB, ABCE1, HNRNPLP2, CSNK2A2, RP11-12M9.4, TRIB3,
RP11-680G24.4, C1orf74, SHKBP1, MICALL1, KCTD10, KBTBD4, RPL23A, SLC39A1, PCYT1A, IPO7, MAPRE1, TMCC3, PPT1, ZBTB9, RPS4XP22, ATP2A2, PLXNA1, ENTR1, ENTPD6, ARID5A, ARHGEF2, SENP3, SLC38A2, DDX39B, MTSS2,
LSM14B, MEPCE, UBQLN4, UCN2, ITGA6, RANBP1, QRFP, BST2, ATP1A1, DNAJC5, LAMB1, CORO1C, AARS1, NOP58, EEF1A1P5, NCR3LG1, ZIC2, EEF1A1P14, NSUN2, USP24, EMX1, ACTN1, GARS1, EEF1A1P17, HMGN4,
MMP1, RP11-146E13.5, MTHFR, NONO, OSMR, CTSZ, RPSAP46, NDOR1, SUN1, SEPTIN9, DLST, SPOCK1, ELOA3BP, PPRC1, WARS1, VIT, COMMD3-BMI1, PRNP, SLC7A5, BLTP2, DKC1, SLC1A3, PHB2, UBAP2L, DOLK,
SCRN1, ISG15, UCN, DPP9, GTF2A1, RPL6P27, STAT5B, MAP2K4, RPL36A-HNRNPH2, NACC1, CD40, NPLOC4, PSAT1, MFN2, HOXC13, RP4-734P14.4, ARHGEF34P, ADNP, AEN, TRIM25, RBMX, MAPKAPK2, RP11-497H16.8, CAPZB, CEBPD,
POM121, RPS2, TNC, RP11-701H24.9, TRO, DDX3X, SMCO3, ZNFX1, PWP2, CD163, SMG8, TRPC4AP, VAC14, HSFX2, CHST15, MTND5P29, KLHL30, RELA, FAM53A, LLGL1, RP11-343C2.11, RP11-550F7.1, AZIN1, HOXD13, MTCYBP19,
MGAT5, YWHAZ, ATL2, JADE2, SLC3A2, KCNH4, PARP9, CCDC85C, TPT1P4, UNC13D, NRGN, RP3-323B6.1, USB1, MAVS, RP11-473O4.1, PAX7, EIF3B, CRYBA2, TMC5, ILRUN, EIF4EBP2, FASTKD5, POLR2A, RPL4P1, LAMB3,
A4GALT, BCL6, NOP56, ADAR, ADGRG1, ZBTB2, EIF2B5, SLC38A1, GPC1, EGFR, B4GALT5, NFIL3, ARF4, CTD-2545G14.7, KCNJ5-AS1, TMEM250, ADIPOR2, SNX5P1, FAM81A, TNFSF13B, APH1A, RABGGTB, COL17A1, KREMEN1, RPL21,
TSSK5P, CPT1A, POTEF, KRT74, VAX2, NFE2L1, PDIA3, SF3B3, IFNLR1, NUDT4B, NUDT4P2, PITPNM2, WBP1, PSPH, SH2D2A, EIF4A2, TMEM87B, PODXL, IGFBP6, GJA3, CCDC187, RP11-630I5.1, IRF5, CDC25B, LHFPL2,
EEF1A1P34, TPM4, SCAND3, RP11-989E6.13, ZC3H7B, RP11-61N20.3, GNL3, SYNPO, LHX6, RPSAP63, KRT8P18, CEBPB, SLC20A2, SP6, EIF4G1, HSPA8, RP11-382M14.1, VSTM5, GS1-184P14.2, TNFRSF12A, RXRA, STK24P1, MSN, ULBP3, C19orf38,
DNASE1L2, YWHAZP2, TMPRSS6, B4GALT3, OASL, ADCY9, CYP7A1, LAMC1, PRXL2B, RPL21P126, TMEM248, UBAP2, PCK2, NET1, SDF4, RPL7AP58, TEX19, ENTPD7, TP63, INSIG1, PSME2P2, NCAPG2, DAG1, EEF1A1P29, FTLP1
